# Beta1 integrin cell surface interactions

Organism: Mus musculus
Source: NCI-Nature Pathway Interaction Database, Enrichment Map gene sets
Note: members projected from human orthologs

Genes (66):
- Fgb (fibrinogen beta chain)
- F13a1 (coagulation factor XIII, A1 subunit)
- Tnc (tenascin C)
- Itga1 (integrin alpha 1)
- Lamc2 (laminin, gamma 2)
- Col7a1 (collagen, type VII, alpha 1)
- Col4a6 (collagen, type IV, alpha 6)
- Plau (plasminogen activator, urokinase)
- Igsf8 (immunoglobulin superfamily, member 8)
- Vcam1 (vascular cell adhesion molecule 1)
- Lamb2 (laminin, beta 2)
- Col6a1 (collagen, type VI, alpha 1)
- Lamc1 (laminin, gamma 1)
- Itga2 (integrin alpha 2)
- Col1a1 (collagen, type I, alpha 1)
- Itga4 (integrin alpha 4)
- Tgfbi (transforming growth factor, beta induced)
- Lama1 (laminin, alpha 1)
- Nid1 (nidogen 1)
- Col18a1 (collagen, type XVIII, alpha 1)
- Cd14 (CD14 antigen)
- Tgm2 (transglutaminase 2, C polypeptide)
- Itga9 (integrin alpha 9)
- Col1a2 (collagen, type I, alpha 2)
- Itgb1 (integrin beta 1 (fibronectin receptor beta))
- Fn1 (fibronectin 1)
- Col5a1 (collagen, type V, alpha 1)
- Vegfa (vascular endothelial growth factor A)
- Lama3 (laminin, alpha 3)
- Col3a1 (collagen, type III, alpha 1)
- Itga10 (integrin, alpha 10)
- Col4a3 (collagen, type IV, alpha 3)
- Col4a4 (collagen, type IV, alpha 4)
- Mdk (midkine)
- Col4a1 (collagen, type IV, alpha 1)
- Jam2 (junction adhesion molecule 2)
- Itgav (integrin alpha V)
- Thbs2 (thrombospondin 2)
- Fga (fibrinogen alpha chain)
- Itga11 (integrin alpha 11)
- Col4a5 (collagen, type IV, alpha 5)
- Col11a1 (collagen, type XI, alpha 1)
- Spp1 (secreted phosphoprotein 1)
- Lama4 (laminin, alpha 4)
- Itga3 (integrin alpha 3)
- Thbs1 (thrombospondin 1)
- Itga5 (integrin alpha 5 (fibronectin receptor alpha))
- Lama5 (laminin, alpha 5)
- Cspg4 (chondroitin sulfate proteoglycan 4)
- Col6a2 (collagen, type VI, alpha 2)
- Vtn (vitronectin)
- Plaur (plasminogen activator, urokinase receptor)
- Fgg (fibrinogen gamma chain)
- Col5a2 (collagen, type V, alpha 2)
- Itga8 (integrin alpha 8)
- Itga6 (integrin alpha 6)
- Col6a3 (collagen, type VI, alpha 3)
- Lamb1 (laminin B1)
- Lamb3 (laminin, beta 3)
- Col2a1 (collagen, type II, alpha 1)
- Lama2 (laminin, alpha 2)
- Col11a2 (collagen, type XI, alpha 2)
- Itga7 (integrin alpha 7)
- Cd81 (CD81 antigen)
- Fbn1 (fibrillin 1)
- Npnt (nephronectin)
